Organism: Arabidopsis thaliana
Source: Gene Ontology annotations
Aspect: molecular function
Evidence codes: IBA biological aspect of ancestor; IDA direct assay; IEA electronic annotation; IMP mutant phenotype; ISS sequence or structural similarity

Genes annotated directly (10):
- AHP1 (histidine-containing phosphotransmitter 1): enables, IDA PMID:10050311; IDA PMID:9804162; IEA; IBA
- AHP2: enables, IDA PMID:10050311; IDA PMID:9804162; IEA; IBA
- AHP3 (histidine-containing phosphotransmitter 3): enables, IDA PMID:10050311; IDA PMID:10608665; IDA PMID:9804162; IEA; 1 more
- AHP4 (HPT phosphotransmitter 4): enables, IDA PMID:10050311; IDA PMID:9804162; IEA; IBA; 1 more
- AHP5 (histidine-containing phosphotransfer factor 5): enables, IDA PMID:10050311; IDA PMID:9804162; IEA; IBA; 1 more
- AT4G04402 (two-component phosphorelay mediator): enables, IEA; IBA
- AT5G19710: enables, IBA; IEA
- HK1: enables, IMP PMID:10488240; IBA
- HK5: enables, IBA
- PDK (pyruvate dehydrogenase kinase): enables, IDA PMID:10861228

Shown not to apply (1):
- HP6: enables, IDA PMID:16400151

GO term: histidine phosphotransfer kinase activity
Serves as a phospho-His intermediate enabling the transfer of phospho group between a hybrid kinase and a response regulator.
Identifier: GO:0009927
Parent terms: is a protein kinase activity; is a molecular transducer activity
